# oxidoreductase activity, acting on the CH-NH group of donors, oxygen as acceptor

Organism: Bos taurus
Source: Gene Ontology annotations
Aspect: molecular function
Evidence codes: IEA electronic annotation

Catalysis of an oxidation-reduction (redox) reaction in which a CH-NH group acts as a hydrogen or electron donor and reduces oxygen.

Genes annotated directly (1):
- PIPOX (pipecolic acid and sarcosine oxidase): enables, IEA

Further genes annotated to more specific terms (2):
- SMOX (spermine oxidase)
- PAOX (polyamine oxidase)

Identifier: GO:0016647
Parent terms: is a oxidoreductase activity, acting on the CH-NH group of donors
Child terms with annotated genes: sarcosine oxidase activity (1); polyamine oxidase activity (2); L-pipecolate oxidase activity (1)
